vitamin D catabolic process
Sus scrofa, Gene Ontology annotations

The chemical reactions and pathways resulting in the breakdown of vitamin D, any of a group of related, fat-soluble compounds that are derived from delta-5,7 steroids and play a central role in calcium metabolism. Specific forms of vitamin D include calciferol (ergocalciferol; vitamin D2) and cholecalciferol (calciol; vitamin D3).

Identifier: GO:0042369
Synonyms: vitamin D breakdown; vitamin D catabolism; vitamin D degradation
Parent terms: is a steroid catabolic process; is a vitamin D metabolic process; is a fat-soluble vitamin catabolic process
Aspect: biological process
Evidence codes: IBA biological aspect of ancestor; IEA electronic annotation

Genes annotated directly (3):
- CYP24A1 (cytochrome P450 family 24 subfamily A member 1): involved in, IBA; IEA
- FGF23 (fibroblast growth factor 23): involved in, IEA
- METTL1 (methyltransferase 1, tRNA methylguanosine): involved in, IBA; IEA
